GO term: formate-tetrahydrofolate ligase activity
Species: Danio rerio
Database: Gene Ontology annotations
Description: Catalysis of the reaction: ATP + formate + tetrahydrofolate = ADP + phosphate + 10-formyltetrahydrofolate.
Identifier: GO:0004329
Synonyms: 10-formyl-THF synthetase activity
Parent terms: is a ligase activity, forming carbon-nitrogen bonds
Aspect: molecular function
Evidence codes: IBA biological aspect of ancestor; IEA electronic annotation

Genes annotated directly (2):
- mthfd1a (methylenetetrahydrofolate dehydrogenase (NADP+ dependent) 1a, methenyltetrahydrofolate cyclohydrolase, formyltetrahydrofolate synthetase): enables, IEA
- mthfd1l (methylenetetrahydrofolate dehydrogenase (NADP+ dependent) 1 like): enables, IEA; IBA
